Gene list: MP:0011452 decreased susceptibility to dopaminergic neuron neurotoxicity
Species: Mus musculus
Database: Enrichr library MGI Mammalian Phenotype 2017
Set type: genes associated with a phenotype

Genes (11):
Gpr37 Faf1 Pla2g4a Mapk10 Sncg Spp1 Maob Tnfrsf1a Snca Slc6a3 Parp1
